Compound: COMPOUND 25 [PMID: 31260299]
Species: Homo sapiens
Database: DGIdb

Targets (6):
- TEC (tec protein tyrosine kinase): inhibitor; GuideToPharmacology
- FYN (FYN proto-oncogene, Src family tyrosine kinase): inhibitor; GuideToPharmacology
- BLK (BLK proto-oncogene, Src family tyrosine kinase): inhibitor; GuideToPharmacology
- BTK (Bruton tyrosine kinase): inhibitor; GuideToPharmacology
- ITK (IL2 inducible T cell kinase): inhibitor; GuideToPharmacology
- SRC (SRC proto-oncogene, non-receptor tyrosine kinase): inhibitor; GuideToPharmacology
